Organism: Homo sapiens
Source: GenCC gene-disease validity submissions

Genes (90):
- CDH23 (cadherin related 23): definitive (autosomal recessive, ClinGen) PMID:17850630 PMID:19270079
- TMC1 (transmembrane channel like 1): strong (semidominant, Ambry Genetics); definitive (autosomal dominant, ClinGen) PMID:11850618 PMID:11850623
- CRYM (crystallin mu): limited (autosomal dominant, ClinGen) PMID:12471561 PMID:16740909
- EYA4 (EYA transcriptional coactivator and phosphatase 4): definitive (autosomal dominant, ClinGen) PMID:11159937 PMID:15735644; strong (autosomal dominant, PanelApp Australia) PMID:10769282 PMID:11159937
- SERPINB6 (serpin family B member 6): moderate (autosomal recessive, ClinGen) PMID:20451170 PMID:21117948
- OSBPL2 (oxysterol binding protein like 2): moderate (autosomal dominant, ClinGen) PMID:25077649 PMID:25759012
- ROR1 (ROR family WNT receptor 1): limited (autosomal recessive, ClinGen) PMID:27162350 PMID:34008309
- GRAP (GRB2 related adaptor protein): limited (autosomal recessive, ClinGen) PMID:30610177
- KITLG (KIT ligand): limited (autosomal dominant, ClinGen) PMID:9440696 PMID:26522471
- SEZ6 (seizure related 6 homolog): limited (autosomal recessive, PanelApp Australia) PMID:34135477
- DIABLO (diablo IAP-binding mitochondrial protein): limited (autosomal dominant, ClinGen) PMID:10929711 PMID:21722859
- MCM2 (minichromosome maintenance complex component 2): limited (autosomal dominant, ClinGen) PMID:26196677
- LHFPL5 (LHFPL tetraspan subfamily member 5): definitive (autosomal recessive, ClinGen) PMID:15905332 PMID:16459341
- CLRN2 (clarin 2): moderate (autosomal recessive, ClinGen) PMID:31448880 PMID:33496845
- USH1C (USH1 protein network component harmonin): limited (autosomal recessive, ClinGen) PMID:10973247 PMID:12107438
- RIPOR2 (RHO family interacting cell polarization regulator 2): strong (autosomal recessive, ClinGen) PMID:24958875 PMID:27269051
- TPRN (taperin): definitive (autosomal recessive, ClinGen) PMID:20170898 PMID:20170899
- ESRP1 (epithelial splicing regulatory protein 1): limited (autosomal recessive, ClinGen) PMID:19285943 PMID:29107558
- CABP2 (calcium binding protein 2): definitive (autosomal recessive, ClinGen) PMID:17947313 PMID:22981119
- ILDR1 (immunoglobulin like domain containing receptor 1): definitive (autosomal recessive, ClinGen) PMID:21255762 PMID:22903915
- POU3F4 (POU class 3 homeobox 4): definitive (x-linked, ClinGen) PMID:7581392 PMID:7839145
- TOGARAM2 (TOG array regulator of axonemal microtubules 2): limited (autosomal recessive, PanelApp Australia) PMID:38374469
- PCDH15 (protocadherin related 15): limited (autosomal recessive, ClinGen) PMID:11138007 PMID:14570705
- TMPRSS5 (transmembrane serine protease 5): limited (autosomal dominant, Ambry Genetics)
- TMIE (transmembrane inner ear): definitive (autosomal recessive, ClinGen) PMID:12140191 PMID:12145746
- SLC44A4 (solute carrier family 44 member 4): limited (autosomal dominant, ClinGen) PMID:10677542 PMID:24379411
- CEACAM16 (CEA cell adhesion molecule 16, tectorial membrane component): strong (autosomal recessive, ClinGen) PMID:21368133 PMID:22544735; moderate (autosomal dominant, ClinGen) PMID:21368133 PMID:22544735
- SLC26A5 (solute carrier family 26 member 5): limited (autosomal recessive, ClinGen) PMID:10821263 PMID:11423665
- GRHL2 (grainyhead like transcription factor 2): definitive (autosomal dominant, ClinGen) PMID:12393799 PMID:21610158
- MARVELD2 (MARVEL domain containing 2): definitive (autosomal recessive, ClinGen) PMID:17186462 PMID:18084694
- ADCY1 (adenylate cyclase 1): limited (autosomal recessive, ClinGen) PMID:24482543
- TJP2 (tight junction protein 2): limited (autosomal dominant, ClinGen) PMID:18172007 PMID:18616530
- OTOA (otoancorin): definitive (autosomal recessive, ClinGen) PMID:11972037 PMID:16460646
- LOXHD1 (lipoxygenase homology PLAT domains 1): definitive (autosomal recessive, ClinGen) PMID:19732867 PMID:21465660
- RDX (radixin): definitive (autosomal recessive, ClinGen) PMID:14983055 PMID:15314067
- THBS1 (thrombospondin 1): limited (autosomal recessive, Ambry Genetics)
- WHRN (whirlin): moderate (autosomal recessive, ClinGen) PMID:12833159 PMID:15841483
- ADAMTS1 (ADAM metallopeptidase with thrombospondin type 1 motif 1): limited (autosomal recessive, PanelApp Australia) PMID:34135477
- CIB2 (calcium and integrin binding family member 2): definitive (autosomal recessive, ClinGen) PMID:23023331 PMID:26173970
- MET (MET proto-oncogene, receptor tyrosine kinase): limited (autosomal recessive, ClinGen) PMID:25941349 PMID:27488639
- GSDME (gasdermin E): definitive (autosomal dominant, ClinGen) PMID:9771715 PMID:12853124
- MPZL2 (myelin protein zero like 2): strong (autosomal recessive, ClinGen) PMID:29961571 PMID:29982980
- P2RX2 (purinergic receptor P2X 2): moderate (autosomal dominant, ClinGen) PMID:18491132 PMID:23345450
- GIPC3 (GIPC PDZ domain containing family member 3): definitive (autosomal recessive, ClinGen) PMID:21326233 PMID:21660509
- MYO6 (myosin VI): definitive (autosomal dominant, ClinGen) PMID:11468689 PMID:17204383; moderate (autosomal dominant, G2P) PMID:12687499 PMID:15060111; moderate (autosomal recessive, G2P) PMID:12687499 PMID:15060111; strong (semidominant, PanelApp Australia) PMID:11468689 PMID:18348273
- S1PR2 (sphingosine-1-phosphate receptor 2): strong (unknown, ClinGen)
- MIR96 (microRNA 96): moderate (autosomal dominant, ClinGen) PMID:19363478 PMID:19363479
- MEPE (matrix extracellular phosphoglycoprotein): moderate (autosomal dominant, PanelApp Australia) PMID:30287925
- CLDN14 (claudin 14): definitive (autosomal recessive, ClinGen) PMID:11163249 PMID:12913076
- ESRRB (estrogen related receptor beta): definitive (autosomal recessive, ClinGen) PMID:17765677 PMID:18179891
- STRC (stereocilin): definitive (autosomal recessive, ClinGen) PMID:11687802 PMID:18849963
- SLC17A8 (solute carrier family 17 member 8): definitive (autosomal dominant, ClinGen) PMID:18215623 PMID:18305245
- MYO3A (myosin IIIA): definitive (autosomal recessive, ClinGen) PMID:12032315 PMID:21165622
- MYO15A (myosin XVA): definitive (autosomal recessive, ClinGen) PMID:9603735 PMID:10915760
- PJVK (pejvakin): definitive (autosomal recessive, ClinGen) PMID:16804542 PMID:17373699
- MVD (mevalonate diphosphate decarboxylase): strong (autosomal dominant, PanelApp Australia) PMID:30942823 PMID:33491095
- HGF (hepatocyte growth factor): moderate (autosomal recessive, ClinGen) PMID:19576567 PMID:27488639
- KARS1 (lysyl-tRNA synthetase 1): limited (autosomal recessive, ClinGen) PMID:14975237 PMID:23768514
- OTOGL (otogelin like): definitive (autosomal recessive, ClinGen) PMID:23122586 PMID:23850727
- DCDC2 (doublecortin domain containing 2): limited (autosomal recessive, ClinGen) PMID:22558177 PMID:25130614
- GJB2 (gap junction protein beta 2): definitive (autosomal recessive, ClinGen) PMID:9139825 PMID:9482292
- SMPX (small muscle protein X-linked): definitive (x-linked, ClinGen) PMID:21519551 PMID:21549336
- HOMER2 (homer scaffold protein 2): moderate (autosomal dominant, ClinGen) PMID:25816005 PMID:30047143
- CDC14A (cell division cycle 14A): definitive (autosomal recessive, ClinGen) PMID:27259055 PMID:29293958
- MYH14 (myosin heavy chain 14): moderate (autosomal dominant, ClinGen) PMID:15015131 PMID:16222661
- COCH (cochlin): definitive (autosomal dominant, ClinGen) PMID:9806553 PMID:16151338; moderate (autosomal recessive, LiferaOmics) PMID:29449721 PMID:32562050
- TBC1D24 (TBC1 domain family member 24): limited (autosomal dominant, ClinGen) PMID:24729539 PMID:24729547
- EPS8L2 (EPS8 signaling adaptor L2): moderate (autosomal recessive, ClinGen) PMID:23918390 PMID:26282398
- MYO7A (myosin VIIA): definitive (autosomal dominant, ClinGen) PMID:9354784 PMID:15121790; strong (autosomal dominant, PanelApp Australia) PMID:9354784 PMID:15121790
- SYNE4 (spectrin repeat containing nuclear envelope family member 4): moderate (autosomal recessive, ClinGen) PMID:23348741 PMID:28958982
- KCNQ4 (potassium voltage-gated channel subfamily Q member 4): definitive (autosomal dominant, ClinGen) PMID:10025409 PMID:10369879
- OTOF (otoferlin): definitive (autosomal recessive, ClinGen) PMID:10192385 PMID:11483641
- GRXCR2 (glutaredoxin and cysteine rich domain containing 2): moderate (autosomal recessive, ClinGen) PMID:24619944 PMID:28383030
- TMPRSS3 (transmembrane serine protease 3): definitive (autosomal recessive, ClinGen) PMID:11137999 PMID:11907649
- IKZF2 (IKAROS family zinc finger 2): strong (autosomal dominant, PanelApp Australia) PMID:34826259 PMID:34920454
- DMXL2 (Dmx like 2): limited (autosomal dominant, ClinGen) PMID:22875945 PMID:27657680
- TECTA (tectorin alpha): definitive (autosomal recessive, ClinGen) PMID:9949200 PMID:11087000; definitive (autosomal dominant, ClinGen) PMID:9590290 PMID:11711860; definitive (autosomal dominant, G2P) PMID:9590290; definitive (autosomal recessive, G2P) PMID:9949200
- OTOG (otogelin): definitive (autosomal recessive, ClinGen) PMID:9405633 PMID:10655058
- NARS2 (asparaginyl-tRNA synthetase 2, mitochondrial): limited (autosomal recessive, ClinGen) PMID:25807530
- WFS1 (wolframin ER transmembrane glycoprotein): definitive (autosomal dominant, ClinGen) PMID:11709537 PMID:11709538
- TNC (tenascin C): limited (autosomal dominant, ClinGen) PMID:10102501 PMID:22808246
- ELMOD3 (ELMO domain containing 3): limited (autosomal dominant, ClinGen) PMID:29713870 PMID:31628468; limited (autosomal recessive, ClinGen) PMID:24039609 PMID:31628468; limited (autosomal dominant, PanelApp Australia) PMID:24039609 PMID:29713870; limited (autosomal recessive, PanelApp Australia) PMID:24039609 PMID:29713870
- BDP1 (BDP1 general transcription factor IIIB subunit): limited (autosomal recessive, ClinGen) PMID:24312468; moderate (autosomal recessive, LiferaOmics) PMID:24312468 PMID:36597107
- POU4F3 (POU class 4 homeobox 3): definitive (autosomal dominant, ClinGen) PMID:8637595 PMID:9506947
- MSRB3 (methionine sulfoxide reductase B3): definitive (autosomal recessive, ClinGen) PMID:21185009 PMID:24191262
- ESPN (espin): limited (autosomal dominant, ClinGen) PMID:15286153 PMID:15930085; definitive (autosomal recessive, ClinGen) PMID:10975527 PMID:15286153; limited (autosomal dominant, PanelApp Australia) PMID:15930085; strong (autosomal recessive, PanelApp Australia) PMID:10975527 PMID:15286153
- COL11A2 (collagen type XI alpha 2 chain): moderate (autosomal recessive, ClinGen) PMID:10581026 PMID:15141750; definitive (autosomal dominant, ClinGen) PMID:10581026 PMID:15141750
- CCDC50 (coiled-coil domain containing 50): limited (autosomal dominant, ClinGen) PMID:17503326 PMID:24875298
- ACTG1 (actin gamma 1): definitive (autosomal dominant, ClinGen) PMID:13680526 PMID:14684684
- GRXCR1 (glutaredoxin and cysteine rich domain containing 1): definitive (autosomal recessive, ClinGen) PMID:20137774 PMID:20137778

Shown not to apply (10):
- TSPEAR (thrombospondin type laminin G domain and EAR repeats): disputed evidence (autosomal recessive, ClinGen) PMID:22678063 PMID:26969326
- MYO1A (myosin IA): refuted evidence (autosomal dominant, ClinGen) PMID:12736868 PMID:24616153
- GJA1 (gap junction protein alpha 1): disputed evidence (autosomal dominant, ClinGen) PMID:11741837 PMID:14986102
- TMTC2 (transmembrane O-mannosyltransferase targeting cadherins 2): disputed evidence (autosomal dominant, ClinGen) PMID:27311106 PMID:29671961
- MYO1F (myosin IF): disputed evidence (autosomal dominant, ClinGen) PMID:12486594 PMID:19027848
- ADGRV1 (adhesion G protein-coupled receptor V1): disputed evidence (autosomal recessive, ClinGen) PMID:23767834 PMID:23804846
- CEMIP (cell migration inducing hyaluronidase 1): disputed evidence (autosomal recessive, ClinGen) PMID:14577002 PMID:18448257
- USH1G (USH1 protein network component sans): disputed evidence (autosomal recessive, ClinGen) PMID:21436032 PMID:22381527
- GJB6 (gap junction protein beta 6): refuted evidence (autosomal recessive, ClinGen) PMID:12490528 PMID:12859965
- GJB3 (gap junction protein beta 3): disputed evidence (autosomal dominant, ClinGen) PMID:9843210 PMID:11309368

Disease: nonsyndromic genetic hearing loss
Identifier: MONDO:0019497
